acetylsalicylic acid pharmacodynamics pathway
Rattus norvegicus, Rat Genome Database Pathway Ontology annotations

The actual targets of acetylsalicylic acid known as aspirin were discovered after the drug was marketed. It was believed that it acts upon the central nervous system, but its true mode of action is to  irreversibly inhibit  cuclooxygenase enzyme COX-1 and to a lesser extent COX-2, thus suppressing the downstream production of prostaglandins and thromboxanes. Genetic variations can cause differences in the response of the organism to the drug.

Identifier: PW:0001615
Parent terms: is a acetylsalicylic acid drug pathway
Evidence codes: ISO sequence orthology

Genes annotated directly: ISO from SMPDB (27):
Akr1c3, Alox12, Alox12b, Alox15, Alox15b, Alox5, Cbr1, Cyp2b3, Cyp2c79, Cyp2e1, Cyp2j4, Cyp2u1, Cyp4f18, Cyp4f6, Ephx2, Ggt1, Gpx1, Lta4h, Ltc4s, Pla2g4b, Prxl2b, Ptgds, Ptges, Ptgis, Ptgs1,
Ptgs2, Tbxas1
